Organism: Drosophila melanogaster
Source: FlyBase phenotype annotations (phenotypic class, or the anatomical structure affected)

Genes whose perturbation gives this phenotype (2):
- pdm3 (pou domain motif 3): pdm3<f00828> PMID:18614681
- rn (rotund): rn<tod> (female limited, increased number) PMID:24268416

Phenotype: antennal basiconic sensillum ab1
A large olfactory basiconic sensillum of the antenna that houses the highly branched dendrites of four ORNs (Shanbhag et al., 1999), expressing Or42b, Or92a, Gr21a and Or10a (Grabe et al., 2016). It has a pore size of about 100 nm and a pore density of about 30 pores per square micrometer (Shanbhag et al., 1999). There are more of these sensilla in females than males (Grabe et al, 2016).
Identifier: FBbt:00067012
Synonyms: basiconic sensillum LB-II4; sensillum basiconicum LB-II4
Parent terms: is a large basiconic sensillum of antennal segment 3
